microRNA set: WP654 ATM
Species: Rattus norvegicus
Database: miEAA, miRWalk Pathways mature

microRNAs (12):
rno-miR-133a-3p, rno-miR-16-5p, rno-miR-208a-3p, rno-miR-1-3p, rno-miR-30e-5p, rno-miR-15b-5p, rno-miR-30c-5p, rno-miR-30b-5p, rno-miR-30d-5p, rno-miR-30a-5p, rno-miR-322-5p, rno-miR-15a-5p
